microRNA set: ZNF426
Species: Homo sapiens
Database: miEAA, miRTarBase mature

microRNAs (128):
- hsa-miR-302c-3p
- hsa-miR-4438
- hsa-miR-8055
- hsa-miR-6887-5p
- hsa-let-7b-5p
- hsa-miR-106b-5p
- hsa-miR-3133
- hsa-miR-4528
- hsa-miR-512-3p
- hsa-miR-8079
- hsa-miR-8063
- hsa-miR-106a-5p
- hsa-miR-640
- hsa-miR-545-5p
- hsa-miR-647
- hsa-miR-186-3p
- hsa-miR-6876-5p
- hsa-miR-20b-5p
- hsa-miR-4774-5p
- hsa-miR-23b-3p
- hsa-miR-6504-3p
- hsa-miR-212-5p
- hsa-miR-520d-3p
- hsa-miR-1224-3p
- hsa-miR-541-5p
- hsa-miR-520c-3p
- hsa-miR-4770
- hsa-miR-6778-3p
- hsa-miR-373-5p
- hsa-miR-6819-3p
- hsa-miR-4508
- hsa-miR-20a-5p
- hsa-miR-26b-5p
- hsa-miR-6878-3p
- hsa-miR-4309
- hsa-miR-6795-5p
- hsa-miR-7704
- hsa-miR-4534
- hsa-miR-519d-3p
- hsa-miR-4795-5p
- hsa-miR-143-3p
- hsa-miR-1245a
- hsa-miR-371b-5p
- hsa-miR-615-5p
- hsa-miR-3198
- hsa-miR-4465
- hsa-miR-6785-3p
- hsa-miR-130a-5p
- hsa-miR-3605-5p
- hsa-miR-7977
- hsa-miR-6744-3p
- hsa-miR-4533
- hsa-miR-6858-5p
- hsa-miR-4712-5p
- hsa-miR-6507-5p
- hsa-miR-23a-3p
- hsa-miR-335-3p
- hsa-miR-186-5p
- hsa-miR-3675-5p
- hsa-miR-520a-3p
- hsa-miR-6890-5p
- hsa-miR-302e
- hsa-miR-629-3p
- hsa-miR-6514-5p
- hsa-miR-625-5p
- hsa-miR-3679-5p
- hsa-miR-302b-3p
- hsa-miR-6513-3p
- hsa-miR-3180-5p
- hsa-miR-4786-3p
- hsa-miR-150-5p
- hsa-miR-93-5p
- hsa-miR-6088
- hsa-miR-6131
- hsa-miR-145-5p
- hsa-miR-3915
- hsa-miR-17-5p
- hsa-miR-520e-3p
- hsa-miR-372-5p
- hsa-miR-3178
- hsa-miR-4324
- hsa-miR-525-5p
- hsa-miR-1185-5p
- hsa-miR-203a-5p
- hsa-miR-4757-5p
- hsa-miR-6877-3p
- hsa-miR-770-5p
- hsa-miR-181a-3p
- hsa-miR-133a-5p
- hsa-miR-372-3p
- hsa-miR-218-1-3p
- hsa-miR-483-3p
- hsa-miR-138-5p
- hsa-miR-5195-3p
- hsa-miR-376b-3p
- hsa-miR-496
- hsa-miR-302a-3p
- hsa-miR-526b-3p
- hsa-miR-4698
- hsa-miR-376a-3p
- hsa-miR-302d-3p
- hsa-miR-5681b
- hsa-miR-520a-5p
- hsa-miR-520h
- hsa-miR-4708-5p
- hsa-miR-4689
- hsa-miR-488-5p
- hsa-miR-520g-3p
- hsa-miR-26a-5p
- hsa-miR-3124-3p
- hsa-miR-4294
- hsa-miR-1289
- hsa-miR-371a-5p
- hsa-miR-140-5p
- hsa-miR-520b-3p
- hsa-miR-4312
- hsa-miR-1304-3p
- hsa-miR-616-5p
- hsa-miR-4476
- hsa-miR-7151-3p
- hsa-miR-8082
- hsa-miR-181a-5p
- hsa-miR-373-3p
- hsa-miR-5697
- hsa-miR-1224-5p
- hsa-miR-1297
- hsa-miR-23c
- hsa-miR-6853-3p
